Transcription factor: NOBOX (NOBOX oogenesis homeobox)
Species: Homo sapiens
Database: ChEA3 tissue library, heart
Content: genes co-expressed with the factor in samples of this tissue

Co-expressed genes (300):
RP11-404F10.6, TSPY10, LACTBL1, RP11-536C10.5, KRTAP24-1, RP11-60E8.3, NDUFA5P1, RP11-237P21.1, DNM1P49, PIEZO1P1, IL9RP2, RP11-644F5.17, AC013410.2, AC006390.4, TRAV31, IGLL4P, GRPEL2P2, KB-1582A10.1, DUTP3, OR5H14, CTC-535M15.1, RP11-48L13.1, FAM166AP7, RPS7P9, FTLP17,
RP11-557C9.1, TRBV6-8, CLUHP8, FTLP18, KRTAP19-4, OR4C12, OR8I2, OR9M1P, RARRES2P7, RP1-101K10.4, RP11-23B5.2, RP11-497J7.1, RP11-651H2.1, RP11-767C6.1, RP11-822E23.5, RP11-960H2.1, RPS28P1, OR4A17P, OR10T1P, RP11-101P17.14, SLC2AXP1, OR5B19P, BECN2, RP11-432M8.3, NDUFB2P1,
RP11-332E4.1, RP11-345K9.3, RP11-759A9.2, OR4E1, RP11-359B20.5, RP11-560L11.1, RPL32P14, RP5-996D20.3, RP11-843B15.3, H2AC1, RP11-593P24.4, RP11-430A19.2, CTB-187L3.1, TRIM51DP, RP11-552J9.1, STARP1, RPS15AP7, RP11-510N19.3, CSTP2, MAGEB5, OR4D10, OR4K15, POTEB2, PRELID3BP2, RP11-14J7.1,
RP3-406C18.1, SERPINE4P, SS18L2P2, SSX8P, TAAR2, VN1R74P, GXYLT1P2, RP11-408E5.4, OR8K4P, RBMY2QP, RP11-174C7.3, CTD-2200P10.3, LA16C-2F2.5, OR4K4P, RP11-90P16.1, MAPKAPK5P1, AL022344.2, RP11-737G21.1, RP11-555K2.1, GS1-345D13.1, LL0XNC01-177E8.2, DEFB133, ZDHHC20P3, RP11-168J5.2, RP11-81H14.4,
MTND3P17, RP11-769N22.2, RP11-419M24.2, RP11-530I17.2, RP4-813F11.3, SNRPGP16, TAAR4P, RP3-431C21.1, AL133475.1, TXNL1P1, CYP3A137P, CTD-2396E7.7, RP11-267C16.2, OR11H5P, RP11-642E20.2, RP11-568A7.1, OR4A21P, RP11-472F19.1, OR4E2, KRT127P, AP000351.4, DPPA2P2, RP4-785J1.1, RP4-801G22.2, SNRPEP7,
MSRB1P1, KB-1410C5.4, RPS4XP12, AC010731.6, CTD-2132H18.3, ARAFP1, IGLV3-15, MTND4P18, CTD-2062O1.1, RP11-109E12.4, RP11-42L13.3, CYP4F9P, RP11-143E21.1, RP11-22K10.1, RP11-521P1.1, RP11-585K6.2, RP11-688D15.1, RP11-715L17.1, RP13-483F6.2, CTD-2533K21.1, TRBJ2-4, MTND1P26, RP11-76E17.1, RP11-403N16.5, AC010525.5,
CTD-2576D5.2, AC132479.4, CTD-2008P7.7, RP11-776A13.2, NF1P5, TBC1D3P7, RP11-736G13.2, AC073143.1, SAPCD2P4, RP1-138A5.2, AC006989.2, RP13-313G19.2, AB019438.66, ABC12-47043100G14.2, ABC8-43014700C16.1, ABC9-43961700F1.1, ABHD17AP7, AC004386.3, AC005040.3, AC005042.1, AC005176.3, AC005626.3, AC005794.1, AC006070.12, AC006133.3,
AC006335.10, AC006445.1, AC006499.9, AC007064.29, AC007136.1, AC007322.3, AC007322.5, AC007967.2, AC008622.1, AC008641.1, AC008746.10, AC008984.5, AC008984.6, AC009121.1, AC009237.13, LINC03052, AC009237.6, AC009480.4, AC009491.1, AC009518.3, AC009892.2, AC009969.1, AC010086.5, AC010141.1, AC010141.6,
AC010141.8, AC010154.2, AC010518.2, AC010518.3, AC011380.1, AC012363.1, AC015818.6, AC016734.1, AC018902.1, AC019185.3, AC022210.1, AC023274.4, AC026449.1, AC037482.2, AC055866.1, AC063956.1, AC063956.2, AC069499.1, AC073130.2, AC078974.2, AC079150.2, AC083939.1, AC087651.1, AC090955.5, AC091304.1,
AC092580.2, AC092628.3, AC096649.1, AC097463.1, AC097463.2, AC098784.1, AC103563.5, AC104581.1, AC105009.1, AC106883.1, AC107399.1, AC113618.2, AC114755.2, AC114973.1, AC133104.2, AC134915.1, AC135999.2, AC136352.1, AC136616.3, AC137675.1, AC151960.1, ADAM20P2, ADAM20P3, AE000660.21, AF196972.10,
AF213884.1, AGPAT5P1, AL031601.4, AL049872.1, AL135842.1, AL138751.1, AL158839.1, AL162426.1, AL356135.1, AP000350.7, AP000350.8, AP000362.1, AP000457.2, AP000648.3, AP000705.6, AP000859.4, AP000860.2, AP000949.1, AP001506.1, AP001888.1, AP006288.1, ARAFP2, ARL2BPP10, ATP5F1EP1, AZU1P1,
B4GALNT2P1, BECN1P2, BMP6P1, BPY2, BPY2B, BPY2C, BRK1P2, BTBD7P2, BTG4P1, C2orf69P3, C2orf69P4, CCND3P2, CDY11P, CDY12P, CDY13P, CDY15P, CDY17P, CDY1B, CDY20P, CDY2B, CDY8P, CEND1P1, CFTRP2, CH17-184J24.2, CH17-184J24.3
